# KALRN (kalirin RhoGEF kinase)

Organism: Homo sapiens
Source: KEA3, STRING library
Content: functional partners from STRING

Associated proteins (869):
A1BG-AS1, ABI1, ABI2, ABL1, ABL2, ABLIM1, ABLIM2, ABLIM3, ABR, ACHE, ACKR1, ADAM11, ADAM22, ADAMTS18, ADAMTS3, ADCYAP1R1, ADK, ADRA1A, ADRA1B, ADRA1D, AFDN, AFMID, AGAP2, AGT, AGTR1,
AKT1, ALB, ALS2, AMPH, AMT, ANG, ANK2, ANK3, ANKHD1, ANKRD17, ANKRD27, ANKS1A, ANXA1, APBA1, APBA2, APBA3, APEX2, APOE, APP, APPL1, APPL2, ARAF, ARAP1, ARC, ARF1,
ARF3, ARF4, ARF5, ARF6, ARHGAP1, ARHGAP21, ARHGAP23, ARHGAP31, ARHGAP32, ARHGAP33, ARHGAP35, ARHGAP44, ARHGEF1, ARHGEF10, ARHGEF11, ARHGEF12, ARHGEF15, ARHGEF16, ARHGEF17, ARHGEF18, ARHGEF19, ARHGEF2, ARHGEF25, ARHGEF26, ARHGEF28,
ARHGEF33, ARHGEF39, ARHGEF4, ARHGEF6, ARHGEF7, ARHGEF9, ARID1A, ARID1B, ARID3A, ARL1, ARL10, ARL11, ARL13B, ARL14, ARL15, ARL16, ARL17A, ARL17B, ARL3, ARL4A, ARL4C, ARL4D, ARL5A, ARL5B, ARL5C,
ARL6, ARL8A, ARL8B, ARL9, ARMC7, ARPC1A, ARSJ, ASTN2, ATF4, ATF5, ATF6B, ATP2B2, ATRX, AVP, AVPR1A, AVPR1B, BACE1, BAIAP2, BCHE, BDKRB1, BDKRB2, BDNF, BMP3, BMPR2, BMX,
BRAF, BRD4, BRS3, BSN, C1orf210, C8A, C8B, CA10, CACNG2, CADM1, CADPS, CAMK1, CAMK2A, CAMK2B, CAMK4, CAMKK2, CAMKV, CARMIL1, CARMIL3, CASR, CCDC88A, CCK, CCKAR, CCKBR, CD36,
CDC42, CDC42BPA, CDC42EP3, CDH13, CDH17, CDH2, CDK5, CELF3, CFAP251, CFL1, CHD7, CHRM1, CHRM3, CHRM5, CMTM8, CNKSR2, CNP, CNTN2, CPE, CPLANE2, CPLX2, CPNE4, CPNE6, CRB1, CRB2,
CREB1, CRK, CRKL, CRMP1, CSMD2, CSNK2A1, CTNNA2, CTNND2, CTTN, CX3CL1, CYFIP1, CYSLTR1, CYSLTR2, DAB1, DAB2, DAB2IP, DACT1, DAO, DAPK1, DBN1, DCC, DCLRE1C, DENND3, DEPDC7, DGKI,
DHX37, DHX8, DICER1, DIRAS1, DIRAS2, DIRAS3, DISC1, DLG1, DLG2, DLG3, DLG4, DLGAP1, DLGAP2, DLGAP3, DLGAP4, DMD, DMTN, DNAJC27, DNER, DNM1, DNM3, DNMBP, DOCK1, DOCK10, DOCK2,
DOCK3, DOCK4, DOCK5, DOCK9, DPP10, DPYSL2, DRD1, DRD2, DRD5, DST, DTNBP1, DZIP1L, ECT2L, EDN1, EDN2, EDN3, EDNRA, EDNRB, EFNA1, EFNA2, EFNA3, EFNA4, EFNA5, EFNB1, EFNB2,
EFNB3, EGFR, EIF4B, ELAVL3, ELMO1, ELMO2, ELMO3, ENAH, ENGASE, EPHA1, EPHA10, EPHA2, EPHA3, EPHA4, EPHA5, EPHA6, EPHA7, EPHA8, EPHB1, EPHB2, EPHB3, EPHB4, EPHB6, ERAS, ERBB4,
F11R, F2, F2R, F2RL1, F2RL2, F2RL3, FAAH, FAIM2, FARP1, FAXC, FEZ1, FEZ2, FFAR1, FFAR2, FFAR3, FFAR4, FGF1, FMR1, FN1, FNDC1, FPR2, FRRS1L, FYN, GABARAPL2, GABPB2,
GABRA4, GAD1, GAD2, GAPDH, GAPDHS, GART, GAST, GATA1, GCG, GCGR, GDF10, GDI1, GEM, GET3, GFAP, GFOD1, GHSR, GIT1, GNA11, GNA14, GNA15, GNAO1, GNAQ, GNB1, GNB2,
GNB3, GNB4, GNB5, GNG10, GNG11, GNG12, GNG13, GNG2, GNG3, GNG4, GNG5, GNG7, GNG8, GNGT1, GNGT2, GNRH1, GNRH2, GNRHR, GPHN, GPN2, GPR132, GPR143, GPR17, GPR39, GPR4,
GPR65, GPR68, GPRC6A, GRB2, GRIA1, GRIA2, GRIN1, GRIN2A, GRIN2B, GRIN2C, GRIP1, GRM1, GRM5, GRM7, GRP, GRPR, GTF2E1, GTF2E2, GUK1, GULP1, HAP1, HCRT, HCRTR1, HCRTR2, HDAC6,
HEXD, HHEX, HLA-DQB1, HLA-DQB2, HLA-DRB1, HLA-DRB5, HOMER1, HOMER2, HOXD1, HRAS, HRH1, HSF5, HTR2A, HTR2B, HTR2C, HTT, IGDCC3, IGDCC4, IK, INPP1, INSR, INTS2, IQGAP2, IQGAP3, IQSEC1,
IRAG1, ITSN1, JAG1, JAG2, KCNA10, KCNA6, KCNAB1, KCNC1, KCNJ16, KDM4A, KDM4B, KDM4C, KIDINS220, KIF26A, KIF26B, KISS1, KISS1R, KLC2, KLC3, KNG1, KRAS, KSR2, LCP2, LGALS3BP, LIMK1,
LIPE, LMO4, LNX1, LPAR1, LPAR2, LPAR3, LPAR4, LPAR5, LPAR6, LPP, LRFN2, LRPAP1, LRRC3B, LRRC4C, LRRC58, LRRC7, LSAMP, LSM5, LSM7, LTB4R, LTB4R2, MAGI2, MAGI3, MAP2, MAP4K1,
MAP4K4, MAPK10, MAPK3, MAPK6, MAPK8, MAPKAPK5, MAPT, MATN2, MCF2, MCF2L, MCHR1, MCHR2, MDM2, MET, MICU1, MIIP, MINK1, MLN, MLNR, MMP3, MNX1, MPDZ, MRAP, MRAS, MSH4,
MST1R, MTCH1, MTO1, MYC, MYH11, MYLK, MYO6, MYO9B, NAALADL1, NAALADL2, NAV1, NAV2, NAV3, NCK1, NCK2, NCKAP1, NCKAP5L, NCKIPSD, NDC1, NDE1, NDEL1, NDRG4, NECAB3, NEFL, NEO1,
NEXN, NGEF, NGF, NGFR, NIN, NLGN1, NLGN2, NLGN3, NLGN4X, NLN, NMB, NMBR, NMS, NMU, NMUR1, NMUR2, NOS1, NOS1AP, NOTCH1, NOTCH2, NOTCH2NLA, NOTCH3, NPFF, NPFFR1, NPFFR2,
NPM1, NPS, NPSR1, NRAS, NRG1, NRIP2, NRXN1, NRXN2, NRXN3, NTN1, NTRK1, NTRK2, NTRK3, NTS, NTSR1, NTSR2, NWD2, OBSCN, ODF2L, OPCML, OPHN1, OPN4, OXA1L, OXT, OXTR,
P2RY1, P2RY10, P2RY11, P2RY2, P2RY6, PAFAH1B1, PAK1, PAK2, PAK3, PALM, PAM, PBK, PCM1, PDCL2, PDE4A, PDE4B, PDE4D, PDE4DIP, PICK1, PLCB4, PLEK, PLEKHG5, PLEKHG6, PLEKHG7, PLXNA1,
PLXNA2, PLXNA3, PLXNA4, PLXNB3, PMCH, PNPLA6, PNPLA7, POPDC1, POPDC2, POPDC3, PPCS, PPFIA1, PPFIA2, PPFIA3, PPFIA4, PPFIBP1, PPFIBP2, PPM1E, PPM1M, PPP1R9A, PPP1R9B, PPP6C, PRDM10, PREX1, PROK1,
PROK2, PROKR2, PRTG, PSD, PSD2, PSEN1, PTAFR, PTGER1, PTGFR, PTPN5, PTPN9, PTPRA, PTPRD, PTPRE, PTPRF, PTPRS, PTPRT, PVALB, QRFP, QRFPR, RAB11A, RAB11B, RAB11FIP3, RAB12, RAB14,
RAB25, RAB2A, RAB2B, RAB39A, RAB39B, RAB3A, RAB3C, RAB3D, RAB42, RAB4A, RAB4B, RAB6B, RABL2A, RABL2B, RAC1, RAC2, RAC3, RAF1, RALA, RALB, RAP1A, RAP1B, RAP1GAP, RAP2A, RAP2B,
RAP2C, RAPGEF4, RASA1, RASAL2, RASD1, RASD2, RASGRF1, RASGRF2, RASL10A, RASL10B, RASL11A, RASL11B, RASL12, RASSF9, RBFOX1, RBFOX3, RBL1, RD3, RELN, REM1, REM2, RERG, RERGL, RGS7BP, RHEB,
RHEBL1, RHOA, RHOB, RHOBTB1, RHOBTB2, RHOBTB3, RHOC, RHOD, RHOF, RHOG, RHOH, RHOJ, RHOQ, RHOT1, RHOT2, RHOU, RHOV, RIMS1, RIN1, RIPK4, RIT1, RIT2, RNASE3, RNASEL, RND1,
RND2, RND3, RNF138, RNF207, ROBO1, ROBO2, ROBO3, ROCK1, ROCK2, ROPN1, RPH3A, RPS26, RPS6KC1, RRAD, RRAS, RRAS2, RTKN, RYK, SAA1, SAMD4A, SCML4, SDC2, SDK2, SEMA6A, SEMA6C,
SEMA6D, SEPTIN7, SERPINB5, SFMBT1, SHANK1, SHANK2, SLC16A9, SLC17A6, SLC17A7, SLC1A2, SLC24A3, SLC2A4RG, SLC32A1, SLC6A1, SLC75A1, SLIT1, SLIT2, SLIT3, SMAD1, SMAD2, SMAD3, SMAD5, SMAD9, SNAP25, SNAP29,
SNAP91, SNCAIP, SNN, SNRNP27, SNX13, SNX25, SORBS1, SORBS2, SPARCL1, SPEG, SPON1, SPTAN1, SPTB, SPTBN1, SPTBN2, SPTBN4, SPTBN5, SRC, SRGAP2, SRGAP3, STK31, STMN1, STMN2, STMN4, STX1A,
STX1B, STX8, SULT2B1, SUMO2, SUMO3, SWAP70, SYDE1, SYDE2, SYN1, SYN2, SYNE1, SYNGAP1, SYNPO, SYNPR, SYP, SYTL2, TAC1, TAC3, TACR1, TACR2, TACR3, TAMALIN, TBC1D24, TBXA2R, TEN1,
TIAM1, TIAM2, TIE1, TJP1, TMCC2, TMEM132E, TMEM67, TMEM86A, TMOD2, TMTC3, TNIK, TOPAZ1, TPO, TPPP, TRAT1, TRH, TRHR, TRIL, TRIM23, TRIM25, TRIM67, TRIM9, TRPM6, TSNAX, TSPAN2,
TTBK1, TTBK2, TTC21A, TTLL8, TYR, TYW1, UHMK1, ULK1, ULK2, ULK3, UNC13A, UNC13C, UNC5A, UNC5B, UNC5C, UNC5D, UNC79, USP32, USP6, UTS2, UTS2B, UTS2R, VAMP1, VAMP3, VASH2,
VASP, VAV1, VAV2, VAV3, VLDLR, VPS8, WAS, WASF1, WASL, WDFY2, XCL1, XCL2, XCR1, ZNF124, ZNF224, ZNF254, ZNF384, ZNF560, ZNF814
